Organism: Mus musculus
Source: miEAA, miRTarBase mature

microRNAs (3):
mmu-miR-1264-3p, mmu-miR-190a-5p, mmu-miR-181b-5p

microRNA set: Pdxp
